Carcinoma, Hepatocellular, HCV-Related
Homo sapiens, miEAA, HMDD precursor

microRNAs (5):
- hsa-mir-152
- hsa-mir-26b
- hsa-mir-155
- hsa-mir-21
- hsa-mir-122
